Transcription factor: NKX2-4 (NK2 homeobox 4)
Species: Homo sapiens
Database: ChEA3 tissue library, endocrine glands
Content: genes co-expressed with the factor in samples of this tissue

Co-expressed genes (300):
TRDJ2, KLK12, LGALS7B, DLX1, SCGB3A1, TRDJ3, CD207, CLU, RP11-468N14.6, TRDC, KLK11, RP11-216L13.16, SFTPA1, PSMC1P5, PPEF1, NMB, SERPINA1, HPCAL4, TNFRSF8, GJB4, S100A5, CST1, NKX6-1, KLK10, REN,
TPPP3, COMP, UBTFL6, PALM, RP11-208G20.2, CYP2S1, IFNWP19, IGFL2, CRYGN, SSTR3, NPW, CFAP144P2, ESPNL, RPS4X, KRT17, KLK5, PRR15, ETV4, FREM3, RP13-346H10.2, ASCL4, OR51E1, THEMIS3P, CHST2, GABRD,
ENTPD2, SMIM22, TPT1P3, RP11-561N12.6, INO80B-WBP1, SOHLH1, HEYL, FZD10, COX4I2, TPSD1, DOK7, HLA-DQB2, APOL5, CD1A, RSPO4, FOXI2, OBP2B, COXFA4L2, C17orf107, LOC401913, LINGO1, CHI3L2, APLNR, AC003958.6, RXRG,
AC008280.3, CD8B2, LRCOL1, CLDN2, LY6H, CLDN9, TPSAB1, EGR4, PRSS2, TMEM278, MXRA8, RP11-330M2.3, RP11-440E5.1, ECRG4, GRM4, UBE2QL1, CLIP3, RP11-72I8.2, RP11-552J9.1, BMERB1, MAL, CA7, RP11-599B13.8, CYSLTR2, ERFE,
ASPNAT, LAD1, RP1-199H16.6, EVX1, RP11-563H6.1, RP11-216M21.4, KCNK15, TMPRSS6, XG, TUBBP5, AC011515.2, RP11-119J18.1, PCP4L1, LRRC15, GGCT, AC012314.1, AC012314.2, AC012314.3, AC012314.4, AC012314.5, AC012314.6, C4B_2, KLK13, CDC42EP5, RP11-715I4.1,
AL365273.1, HPCA, CTC-457E21.10, RP11-66N11.6, SDK1, PNMA6A, RP11-1094M14.7, NXN, C1QTNF5, RP11-468N14.7, TM4SF4, CTXN1, PRRX2, WDR86, CTSH, STRA6, NFKBIL1, ISLR, MFAP2, DHRS3, COL10A1, WNT10A, TESC, PRSS1, LCN6,
CTSF, VSIG2, C1QL1, DIPK1B, RNF224, IQSEC3, RP11-788M5.3, UCP2, SLC30A3, NTMT2, CCR9, PPP1R11, PCSK1N, CD248, RTL5, SLC16A11, KLK7, GPR4, DUSP2, RP4-663N10.2, IGFBP6, SIGLEC6, CFI, CDK5RAP2, FOXS1,
FOXP4, ANKRD65, PTCHD3P2, RPS18, ETNK2, ADRA1B, CTXND1, CLRN3, TMEM98, FAM166AP4, RP11-53M11.5, NUDT11, MRGPRE, RAB25, IFNWP2, PPDPF, NPC2, ZNF750, HIGD1B, PLA2G12B, TRBJ2-3, RP11-1O7.1, CHIA, PODXL2, INHBB,
TIMP1, ZBTB12, PRKAR1B, CLDN3, RBFOX1, ZBTB42, RP3-323B6.1, RPS28P7, NES, TMT1B, GIPC3, CYGB, SPATA19, ELFN1, RPL12P18, HEY2, SDR9C7, GGT5, CCHCR1, UNC5B, CILP2, RTL4, RP11-161H23.8, AC004754.3, NUTM1,
BNIP3P17, IGBP1, ST6GALNAC6, UBL4B, ARSD, MEDAG, TRAPPC13P1, RP11-528M18.3, HTRA1, FAM171A2, HPN, SPACA5, TMEM176A, BACC1, SHF, AMY1C, ANO1, SHISA6, EPYC, ZBED2, PCOLCE, DYNLRB2, KRT8P8, PLAAT3, CTD-3116E22.6,
PDLIM4, GARIN5A, OTOP1, RPL12, MYG1, AC079907.1, AL139333.1, RP11-589C21.2, CDH3, RIPPLY1, RAMP2, TACSTD2, AC016700.6, ORMDL3, ABHD17AP9, RP11-382N13.6, RP11-368P15.1, HMGA1P5, PRR13P7, WARS1P1, EEF1A1P37, COL8A2, NRGN, AQP5, SYNPR,
AC090453.1, S100A13, MYO5BP3, C1orf115, CTB-88F18.3, RPS15AP27, GS1-114I9.3, METTL27, SERPING1, RPL37P3, EEF1G, RPS10, RP11-1348G14.6, SEMA3F, PTK7, RP11-302F12.1, INPP5K, RASD2, AC139085.2, DLX3, PPP1R2P5, PDCL2P2, CITED4, MMP23A, CPXCR1
